Gene set: mir596
Species: Homo sapiens
Database: Harmonizome dataset GeneRIF Biological Term Annotations
Description: microRNA 596. microRNAs (miRNAs) are short (20-24 nt) non-coding RNAs that are involved in post-transcriptional regulation of gene expression in multicellular organisms by affecting both the stability and translation of mRNAs. miRNAs are transcribed by RNA polymerase II as part of capped and polyadenylated primary transcripts (pri-miRNAs) that can be either protein-coding or non-coding. The primary transcript is cleaved by the Drosha ribonuclease III enzyme to produce an approximately 70-nt stem-loop precursor miRNA (pre-miRNA), which is further cleaved by the cytoplasmic Dicer ribonuclease to generate the mature miRNA and antisense miRNA star (miRNA*) products. The mature miRNA is incorporated into a RNA-induced silencing complex (RISC), which recognizes target mRNAs through imperfect base pairing with the miRNA and most commonly results in translational inhibition or destabilization of the target mRNA. The RefSeq represents the predicted microRNA stem-loop. [provided by RefSeq, Sep 2009] (NCBI Entrez Gene Database, 693181)
Set type: biological term
Association: gene-biological term associations from literature-supported statements describing functions of genes
Measurement: association by literature curation

Genes (2):
- LGALS3BP (galectin 3 binding protein)
- MIR596 (microRNA 596)
